Organism: Homo sapiens
Source: Enrichr library Cancer Cell Line Encyclopedia
Set type: genes highly expressed in a cancer cell line relative to other lines
Resource: https://portals.broadinstitute.org/ccle/home

Genes (177):
ABCB1 ABCB4 ADAD1 ADAM11 ADCY7 ALDH1A2 AMER1 AMMECR1L APCDD1 APH1A ASIC1 ASPNAT ATP11C ATP6V0D2 ATPAF1 AXIN2 BDH2 BRINP3 C1orf105 CACNB2 CCDC148 CCDC178 CCDC3 CD36 CDX2
CNOT6L CPED1 CRB2 CXCL11 CYP27C1 DACH1 DACH2 DCLK2 DHX57 DIS3 DLEU2 DNAJC3-DT DOCK9 DSPP DUSP19 DUSP9 EFCAB14 EMX2 EMX2OS ENSA ERCC3 ERG FAM184B FAM81A FARS2
FRAS1 FREM2 GABRA2 GARNL3 GC GNAT3 GOLPH3L GPC4 GPM6B GRIK1-AS1 GRPR HBQ1 HDC HMGXB3 HOTAIR HOXC11 HOXC12 HOXD13 HSDL1 HTR4 IDO2 ILDR2 IPO8 IRX5 IWS1
KATNB1 KBTBD6 KCNH7 KCNJ8 KLF15 KREMEN1 LCLAT1 LDB2 LIMS1 LIX1 LOC100128554 LOC100129662 LOC100129726 LOC100129917 LOC100132234 LOC100270679 LOC100505601 LOC100505685 LOC100505782 LOC100505933 LOC100506207 LOC100506286 LOC100506289 LOC100507449 LOC100507462
LOC100507468 LOC151121 LOC283856 LOC286467 LOC339894 LOC400794 LOC641365 LOC646576 LRATD1 LY6G6D MAP3K13 MAP3K2 MAP7D2 MED4 MEP1B METTL9 MMAB MPP4 MYH7B MZT1 NAV2-AS4 NKD1 NKX3-2 NOTUM NOVA1
NRK NRP2 NUDT15 NXPH1 OGN PCDH19 PGM5 PKNOX2 PKP4 PODXL2 POLR2D POU5F1P3 PPM1B PPM1L PROSER1 PVT1 PWWP3B RAB28 RBM20 RHPN1-AS1 RIMS4 RLBP1 RNF168 RUNDC3B SAP130
SEMA3G SENP2 SFT2D3 SLC13A1 SLC38A4 SLC7A8 SMCO1 SOX5 SPAG17 SSR3 STK38L SUCLA2 SYT9 TARS2 THBS4 TMEM266 UBAC2-AS1 UBE2U UBXN7 UGGT1 UTS2B WDPCP WDR33 WIF1 WNT11
ZNF385B ZNF385C

Gene list: COLO320 LARGE INTESTINE
